# mRNA levels increased WBPhenotype:0000136

Organism: Caenorhabditis elegans
Source: WormEnrichr library Phenotypes WormBase 2018
Set type: genes associated with a phenotype

Genes (160):
21ur-11223 21ur-13624 21ur-14235 21ur-14359 aak-1 aars-2 acdh-1 acdh-11 ain-2 akt-1 ant-1.1 arr-1 atf-6 atfs-1 C05G5.7 C08A9.3 C45E1.5 cbp-1 cdf-2 ceh-39 cids-1 cids-2 clk-1 cox-5B cpsf-1
cpsf-4 ctl-1 ctl-2 ctl-3 cul-4 daf-11 daf-16 daf-2 daf-3 dcr-1 ddb-1 ddl-1 ddl-2 djr-1.1 dpy-21 dpy-27 eef-1A.1 eef-1A.2 eef-1B.1 eef-1G eef-2 egl-9 eif-1 eif-1.A eif-2Bdelta
eif-6 elo-2 ergo-1 eri-1 eri-3 eri-9 etfa-1 fah-1 fat-2 fat-6 fat-7 fbxl-3 fem-1 fem-3 frh-1 fum-1 gas-1 gcst-1 glp-1 gsk-3 hda-1 hif-1 hlh-11 hlh-28 hlh-29
hlh-30 hsf-1 hsp-6 hsp-60 ifg-1 ins-7 ins-8 ints-6 ire-1 kin-29 larp-1 let-363 let-7 lin-15A lin-35 mafr-1 mccc-1 mce-1 mdh-1 mdt-15 mep-1 mes-4 metr-1 mmcm-1 mthf-1
nars-1 ncbp-1 ncbp-2 ndab-1 ndx-4 ned-8 nhr-64 nol-6 nrd-1 nrde-3 nuo-3 nuo-6 oxy-4 pas-5 pccb-1 pdp-1 pdr-1 pek-1 pha-4 pigb-1 pink-1 pmt-1 prg-1 R13H8.3 R13H8.4
R13H8.5 rbm-28 rle-1 rpn-2 rpt-4 rrf-3 rsp-6 sam-4 sams-1 sams-5 sbp-1 sdc-2 sel-11 sex-1 sex-2 skn-1 sma-3 sma-6 smg-1 smg-2 smg-6 smk-1 sod-3 spg-7 sqrd-1
tbp-1 vhl-1 wdr-23 xpo-1 xrn-2 Y47G6A.15 Y57G11C.1147 Y60A3A.21 Y69H2.17 zip-2
